microRNA set: ATP export (GO:1904669)
Species: Mus musculus
Database: miEAA, GO Annotations indirect mature

microRNAs (10):
- mmu-miR-1195
- mmu-miR-1199-5p
- mmu-miR-1896
- mmu-miR-216b-5p
- mmu-miR-3074-1-3p
- mmu-miR-3089-5p
- mmu-miR-5135
- mmu-miR-669a-3-3p
- mmu-miR-669a-3p
- mmu-miR-669o-3p
